Therapeutic Target Database, clinical trial target

Drugs by highest clinical status
Phase 2: JTX-2011 (agonist)
Phase 1/2: KY1044
Phase 1: MEDI-570 (modulator); XmAb23104

Function: Essential both for efficient interaction between T and B-cells and for normal antibody responses to T-cell dependent antigens. Does not up-regulate the production of interleukin-2, but superinduces the synthesis of interleukin-10. Prevents the apoptosis of pre-activated T-cells. Plays a critical role in CD40-mediated class switching of immunoglobin isotypes. Enhances all basic T-cell responses to a foreign antigen, namely proliferation, secretion of lymphokines, up-regulation of molecules that mediate cell-cell interaction, and effective help for antibody secretion by B-cells.
Class: Immunoglobulin
Synonyms: Inducible costimulator; Inducible T-cell co-stimulator; Inducible COSTIMULATOR precursor; CD278; Activation-inducible lymphocyte immunomediatory molecule; AILIM
Gene: ICOS
Target: Inducible T-cell costimulator (ICOS)
